Set: mmu-miR-875-5p
Species: Mus musculus
Database: Enrichr library TargetScan microRNA 2017
Set type: predicted targets of a microRNA
Resource: http://www.targetscan.org/

Genes (1131):
Eya4, Lyrm2, Plekhg7-ps1, Slc35d1, Sri, Syne4, Myadml2, Dcaf11, Knstrn, Sp4, Zxdc, Ca10, Psmc2, Rorc, Tll2, Acsl6, Adipor2, Ubfd1, Lats2, CHRFAM7A, Zfp385b, Fam124a, Klkb1, Anapc2, Aadacl3,
Trim66, Slitrk3, Sptb, Dmd, Nudt19, Stau2, Fam76a, Ctdspl2, Nup50, Lpxn, Kcnj2, Tmem131, Ccny, Lrrc8c, Mapkap1, Arhgap11a, Ccnc, Osbpl6, Zfp346, Sort1, Ralgapb, Phf8, Bmx, Mnx1, Tagap,
Epha3, Zdhhc22, Ccp110, Gabra1, Cgref1, Ube2v2, Hephl1, Alkal2, Cavin2, Zcwpw2, Gatad1, Prrc2b, Myef2, Trp53inp1, Antxr2, Slc66a3, Gpr26, Igf2, Ptger4, Dph6, Rpgr, C2cd2, Evi5, Tnrc6b, Scn2a,
St8sia2, Lox, Med22, Nucks1, Slc24a2, Myo5b, Pea15a, Ikzf1, Clcn3, Vsx1, Setbp1, Nhlrc3, Noto, Fam107b, Timm17a, Tmprss11b, Mical2, Ano4, Lratd1, Zfp182, Flrt2, Rc3h1, Obsl1, Tpk1, Serf2,
Jmjd4, Serpinb8, Itpka, Vps13b, Grin2b, Vapb, Fbxl18, Nipsnap3a, ZNF831, Foxo3, Enpp4, Epb41l4b, Galk2, Capza1, Ccdc50, Rnf138, Tmem236, Ebf3, Tshr, Crebl2, Chit1, Mkrn1, Gabrg2, Lcorl, Dnajc8,
Il1a, Cd274, Lrrn2, Styx, Atp10b, Mff, Lcor, Arf6, Nt5e, Atg7, Cntn3, Tent5b, Nek11, Shc3, Tbc1d9b, C5ORF15, Sanbr, Pdk3, Foxr2, Wnk3, Scn1a, Slc7a14, Efcab14, Lsm6, ZNF581,
Olfml2a, Gnat1, Mtcl1, Ankrd54, Sbf1, Slc17a4, Zfp629, Slc16a6, Insl6, Plau, Rnf182, Tmed5, Dnm1l, Kcnmb3, Arhgap9, Lmln, Sdr16c5, Asb1, Fbxl7, Wdr45b, Ceacam1, Zswim6, Itpkb, Elovl7, Hip1,
Cldn12, Fundc2, Vps33b, St6gal1, Tasor, Avpr2, Tsfm, Usp14, Zfp322a, Mtf2, Il1rap, Slc12a1, Slain2, Nipsnap1, Septin9, Inpp5d, Hps1, Sla, Ppm1e, Mapk9, Kitl, Col3a1, Tgfbr3, Npr3, Nedd4l,
Vasp, Samd9l, Zic5, Slc5a3, Yaf2, Ythdc2, Carhsp1, Sp3, Sav1, Ppp4r4, Stxbp6, PQLC2L, Il20ra, Grid1, Vamp1, Nrip3, Syt15, Spag6, Pid1, Atp11b, Smarcc1, Negr1, Il33, ZNF558, Parp14,
Zmym2, Ca5b, Nufip2, Zfp422, Cops2, Sf3b3, Trdmt1, Ammecr1, Arhgap36, Srsf3, C15ORF59, Slc22a3, Cacna1c, Rps6ka3, Adamts8, Tmod2, Hipk2, Sestd1, Slc7a2, Tuft1, Bcl2, Lrrc7, Pde7a, Nabp1, Npas2,
Wdr33, Parp9, Snupn, Mdc1, Mob1b, Fxr1, Mmp16, Gmeb2, Septin10, Dsc1, Flg, Mtdh, Ak2, Sft2d2, Luc7l3, Usp46, Sertm1, Zfp46, Zbtb10, EYS, C2ORF71, Arcn1, Mfap5, Efnb2, Ppp2r2a,
C2ORF88, Kat14, Shisa5, Nudt13, Kdm7a, Ppid, Mcts1, Cfap263, Hs2st1, Dhtkd1, Ewsr1, Scrn1, Syde1, Atp6v1c1, Endou, Mtmr3, Adpgk, Dcaf17, Calml4, Foxa1, Zkscan2, Mief1, Cert1, Sowaha, Med14,
Cep104, Ptger3, Klhl22, Tmem218, Dda1, Spin1, Eloc, Pde11a, Ncoa7, Gk5, Fzd3, Pkhd1, Kalrn, Rbm4, Rimkla, Rag2, Ccdc152, Gatm, Otor, Kif20b, Prc1, Mfsd2a, Btbd3, Reps2, Ninl,
Rab31, Ablim3, Pmepa1, Map3k2, Cdk6, Dmrt2, Kcnq5, Slc10a2, Ptpn11, DAZ1, E2f7, Ap4e1, Sfrp1, Borcs5, Timm10b, Tmem168, Thsd4, Mef2c, Mnt, Sybu, Trdn, Ino80d, Mid2, Pthlh, Gpr107,
Ash1l, Plxna4, Rwdd4a, Brwd3, Dcx, Eepd1, Tns3, Raver1, Mbl2, Htr2a, Adam12, Pitpna, Mob3b, Surf4, Kcnj12, Zkscan1, Traf6, Ap2a2, Zfp365, Mbnl3, Ddhd2, Nyap2, Entpd3, Ttll2, Adcy7,
Fam78a, Heyl, Tenm1, Scara5, Chrna2, Yipf6, Spred2, Fam177a, Hey2, Pacs2, Mtus2, Lamc3, Oser1, Abcb10, Ppp1r3b, Arb2a, Mad2l1bp, Il5ra, Aftph, Luzp2, Raf1, Sbno1, Cep57, Fbln5, Abhd4,
Hycc2, Erbb4, Ldlrad2, Gal3st1, Rnft1, Ssh2, Chmp2b, Grin2a, Hddc2, Abhd15, Ndn, Tshz2, Mapda, Arhgap18, Dusp8, Cd164, Pole3, Cnksr2, Foxf1, Mtrex, Chic1, Vwa1, Gdf10, Ube2ql1, Slc6a7,
Zbtb41, Lpp, C11ORF95, Rab40b, Samd4, Rps6ka5, Prdm9, Masp1, Tmem167, Pcyox1l, Zcchc2, Brwd1, Ric3, Dcaf12l1, Pacc1, Nfasc, Tspan11, Epm2aip1, Syne1, Sema6d, Cldn18, Ercc4, Sec63, Zbtb39, Creg2,
Hes2, Tmem135, Tubgcp4, Itprid2, Rubcnl, Postn, Insig2, Csgalnact2, Mga, Epyc, Habp4, Rab9b, Asb7, Scml1, Tob2, Ptprt, Elmod2, Thap12, Afdn, Rnf224, Trappc13, Ctnna2, Gabbr2, Mesd, Zdhhc15,
Susd6, Rgmb, Krt33b, ZNF483, Zfp516, Ikzf5, Plin1, Nbr1, Lmcd1, Fgd6, Dazl, Rps6ka6, Galnt13, Ehmt1, Lifr, Slc6a17, Plat, Hs6st3, Nlgn1, Dennd1b, Ppp2r3a, Cry2, Klhl15, Ncam1, Vps26a,
Ears2, Kcnk1, Grm5, D630045J12Rik, Siral2, Ablim1, Atp8a1, F2rl2, Tbx22, Pkd2, Arid1b, Zbtb44, Prkar2b, Dgkh, Trim2, Bcl7a, Akap6, Mynn, Kcnk3, Zmiz1, Dazap2, Slitrk6, P2ry14, Cers6, Dsel,
Cecr2, Rap1gap2, Arhgef12, Abca5, Dsg3, Hdac4, Tmem200a, Napg, Fgf9, Tnrc6a, Mypop, Orai2, Plekhb2, C1QTNF8, Taok1, Phf20, Phip, Cald1, Septin3, Sc5d, Pla2g3, Fn3krp, Asb13, Ddx17, Ermp1,
Foxn2, Pak2, Dock4, Gpr65, Iqce, Myo9a, Agtr2, Zdhhc21, Vkorc1l1, Pdss1, Grip1, Tmem263, Mrs2, Il7, Slitrk4, Chd2, Sall2, Shox2, Adi1, Bcat1, Rap2c, Wfikkn2, Fktn, Acvr1b, Tmem132b,
Atg5, CDRT1, Tnfsf13b, Liph, St6galnac3, Gpr180, Kremen1, Lypd6, Tll1, N4bp2l2, Arsa, Col6a6, Efcab3, Rreb1, Mrps25, Trim62, Kbtbd8, Emcn, Pcgf3, Sgms2, Ankrd49, Cln8, Qdpr, Gpr173, Otud7b,
Tbc1d16, Mfsd8, Arl4c, Slc30a7, Shroom1, Mgat3, Camk2b, Spire1, Unc5cl, Mettl16, Psma5, Myo3b, Lysmd3, Larp4b, Arl1, Rlim, Nav2, Gnao1, Sox12, Itprid1, Zfp652, Rybp, Flt1, Edn3, C11ORF87,
PCDH11Y, Bmp8a, Gria3, Ube2k, Pcdh11x, Nalf1, Col19a1, Fam161b, Adam9, H13, Phtf2, Cd44, Eda, Hspa2, Phldb2, Actc1, Armc2, Mageb1, Gch1, Fut4, Qsox2, Dsp, Hpgds, Wwp1, Slc39a11,
Usp25, Epha5, Fgd4, Grem2, Stk17b, Naa16, Chrna4, Zfp91, Usp37, C1ORF21, Ostm1, Atxn1, Kcne1, Cacfd1, Abca9, Shroom4, Pla2g12a, Slc25a16, Gda, Clu, Shpk, Smap1, C17ORF107, Bace1, Ptdss2, Slc36a1,
Sec14l3, Slc18a2, Dido1, Ptch2, Pcgf6, Bpnt2, Ppargc1b, Gpcpd1, Rest, Gm13377, Osgepl1, Stbd1, Dpyd, Ypel1, Sstr1, Tollip, Naa25, Glo1, ZNF449, DAZ4, Scml2, Onecut2, Dock9, Samtor, Sike1,
Pik3r3, Uchl5, Eml4, Uqcc1, Tlr7, Hlcs, Med12l, Lrrc18, Gipc2, Mylip, Pura, Oprl1, Armc10, Sp8, Nrep, Ube2i, Opcml, Socs6, Rbm43, Lgals8, Wls, Gulp1, Qki, Kmt5a, Hkdc1,
Rnf150, Terf1, Asf1b, Fyttd1, Runx1t1, Pou6f1, Cd59a, Kcnk10, Rubcn, Spata18, Neurod4, Shroom3, Fut9, Nt5c1b, Mfap3l, Gsk3b, Phf14, Ccdc117, Cep128, Ctns, Tmem185b, Chml, Hs3st4, Zkscan8, Pag1,
Ephb1, Cacng2, Azin1, Pdcd2, Cmc4, Tlcd5, Riok3, Nfia, Mapk1, Abhd10, Zc3h12c, Spryd4, Slc16a1, Tent4a, Marf1, Rnf168, Gli2, Fxyd3, Zfp212, Caln1, Ncaph2, Rfc1, Chst4, ZNF644, Wdr37,
Mavs, Dhx8, Bcl11a, Ahcyl2, Taf5, Ddx3y, Abcd2, Tceal1, Usp31, Arl13a, Mospd2, Mre11a, Brd1, Dok6, Nhlrc2, Ahr, Dsc2, Rab11fip2, Ctcfl, Pggt1b, Prkce, Arhgef26, Sox9, Adam19, Slc15a2,
Aplnr, Atf7, Cdh19, Cep85l, Zfp770, Cyld, Grik3, Pirt, Zfhx4, Znhit6, Aff1, Gtf3c3, Cldn8, Rab10, Msr1, Elavl2, Cyp19a1, Scn9a, Cers3, Bag4, Lpar5, Amtn, DAZ2, Mtus1, Gnb4,
Rnf139, Macc1, Fam199x, Cpeb2, St18, Ank2, Eif2b3, Tram2, Zfhx3, Rsu1, Khnyn, Pimreg, Dnajc11, Mbp, Kcnma1, Ston1, Armcx3, Creb5, Hoxa9, Cycs, Serpine1, Thap1, Gabrg1, Ids, SLCO1A2,
Oprk1, Zranb1, Slc22a23, Entrep2, Acadl, Setd3, Usp13, Casd1, Slc39a6, C8ORF46, Klf15, Htr1d, Tubb4a, Rora, Crem, Cadps2, Ophn1, Tgoln2, Abhd13, Usp51, Usp4, Cd8a, Gask1b, Bin1, Runx3,
Spry3, Slc25a4, Ccdc85c, Iqsec3, Cbx5, Mcc, Syt17, Zfp280d, Mpp2, Rab27b, Casp14, N4bp2, Lpar4, Nktr, Tmem138, Pear1, Slc25a30, Fgf7, Wdr93, Gfpt1, Dixdc1, Pikfyve, Ttc13, Tcaf1, Svip,
Paqr8, Ldlrad4, Met, Rbfox3, Ormdl1, Zdhhc18, Coa3, Slc4a11, Itk, Usp35, Slc38a5, Tmem200b, Spryd3, Gdap2, Lhfpl3, Pml, Efemp1, Arhgap19, Hey1, Adcy6, Arid3b, Rapgef5, Auh, KIAA1324, Hnrnpdl,
Rhpn2, Acsl1, Ing3, Ice2, N4bp1, Ppp1r26, Gramd2a, Hmmr, P2rx6, Med7, Hspbp1, Mras, Soat1, Col4a4, Acvr2a, Tfe3, Ccpg1, Ufm1, Zfand5, Ddx50, Wdr47, Sacm1l, Relb, Mocs1, Ccdc186,
Xpo4, Celf6, Prkg1, Syt10, Dhx33, Smad2, C18ORF54, Frmpd4, Zscan18, C18ORF63, Faxc, Pou2f1, Plekhh2, Cemip, Tlcd4, Ric8b, Ncoa2, Sgcb, Phactr2, Gabrr1, Slc39a7, Ndc1, Vash1, Frzb, Cltrn,
Gemin5, Larp1, Klf11, Mettl8, Dlg2, Tmem167b, Plcxd3, Mtmr2, Smc1b, Prkaa1, Foxo1, St8sia4, Dgke, Slc5a9, Macf1, Cbfb, Atg13, Satb2, Rbms2, Ptpn12, Elfn2, Edc4, St8sia1, Atp6v1g1, Eeig1,
Sv2b, Epha7, Larp6, Rfc3, Cables2, Lrch1, Arhgef3, Mon2, Gfra1, Sned1, Trps1, Alcam, Ssr1, Esm1, Lrat, Myadm, Tmed10, Hspa14, Tcea1, Zdhhc3, Stc1, Napb, Nav3, Gja1, Dnah5,
Camkv, Hand1, Mlc1, Lin7c, Macroh2a2, Pacsin1, Tbx18, Il13ra1, Tmed7, Gns, Tex261, Pcdh10, Tanc2, Zcchc10, Gemin8, Syt2, Armc7, Chrna7, Usf2, Baiap2l1, TTC30A, P2ry10, G3bp2, Nwd2, Mmaa,
Iqgap2, Unc119b, Katnbl1, Rev1, Loxl3, Brms1l, Tmem231, Fras1, Dnajc3, Trak1, C3ORF58, Traf4, Pofut1, Cnot6l, Nxpe3, Nfya, Sdc3, Rbms3, Gstm3, Pde4d, Epsti1, Ppm1f, C6ORF62, Retreg1, Nbas,
Kctd12, Pcdh17, Papola, Ikbkb, Wdfy3, Gab2, Prdx3, Appbp2, Hbs1l, Zc3h6, Stxbp5, Pik3r6, Pgm2l1, DAZ3, Pbld1, Eif2ak1, Map4k4, Eya1, Mtmr12, Tmem165, Tal2, C1qtnf6, Ppp1r12b, Trim29, Homer1,
Sall1, Bzw1, Rgs6, Ccr1, Itgb8, Irag1, Angpt1, Tfg, Dlst, Acadsb, Siah3, Dtx4, Stag2, Cbln3, Chsy3, CXORF57, Hip1r, Skp1, Snx1, Cacng1, Tnfsf11, Rad51b, Klf12, Kcnk15, Slc12a7,
Ankrd34c, Map3k9, Ipcef1, Mgat2, Syngr3
